Anencephaly
Homo sapiens, DisGeNET, curated associations

UMLS: C0002902
Class: Congenital Abnormality

Associated genes (4):
- TRIM36 (tripartite motif containing 36): score 0.61; CTD, UNIPROT; 1 papers
- MTHFR (methylenetetrahydrofolate reductase): score 0.44; ORPHANET; 1 papers
- VANGL2 (VANGL planar cell polarity protein 2): score 0.40; ORPHANET; 1 papers
- THAS (thoracoabdominal syndrome): score 0.30; CTD; 1 papers
